AKR1B1 (Homo sapiens): relations recorded in curated interaction databases

AKR1B1 interacts with ABAT (BioGRID) [PMID 26344197]; AKR1A1 (BioGRID) [PMID 33961781]; AKR1B15 (IntAct/BioGRID) [PMID 26186194, 28514442, 33961781]; APLNR (IntAct/BioGRID) [PMID 28298427]; ASB18 (BioGRID) [PMID 24337577]; ASB5 (BioGRID) [PMID 24337577]; ASB9 (BioGRID) [PMID 24337577]; BAG1 (BioGRID) [PMID 34428256]; BAP1 (BioGRID) [PMID 35446349]; BIRC3 (BioGRID) [PMID 30948266]; BRD4 (BioGRID) [PMID 32416067]; BSND (BioGRID) [PMID 33961781]; CDC42 (BioGRID) [PMID 31478661]; CFL2 (BioGRID) [PMID 26344197]; CFTR (IntAct) [PMID 29924966]; CHMP4C (BioGRID) [PMID 31586073]; CSMD1 (IntAct) [PMID 17353931]; DSP (IntAct) [PMID 17353931]; DST (IntAct) [PMID 17353931]; EFCAB11 (IntAct/BioGRID) [PMID 32296183]; ENO1 (BioGRID) [PMID 26344197]; ENO2 (BioGRID) [PMID 26344197]; ENO3 (BioGRID) [PMID 26344197]; EZR (BioGRID) [PMID 26344197]; FABP5 (BioGRID) [PMID 26344197].
AKR1B1 interacts with FABP7 (BioGRID) [PMID 26344197]; GLO1 (BioGRID) [PMID 26344197]; GPX4 (BioGRID) [PMID 26344197]; GRHPR (BioGRID) [PMID 26344197]; GSK3B (BioGRID) [PMID 30711629]; HEBP1 (BioGRID) [PMID 31536960]; HINT1 (BioGRID) [PMID 26344197]; HLA-B (IntAct) [PMID 17353931]; HNF4A (BIND) [PMID 14988562]; HSD17B10 (BioGRID) [PMID 26344197]; HSPE1 (BioGRID) [PMID 26344197]; IKBKE (IntAct) [PMID 17353931]; INPPL1 (BioGRID) [PMID 35271311]; LMNA (BioGRID) [PMID 35271311]; LMTK3 (IntAct/BioGRID) [PMID 35384245]; LRRK2 (IntAct/BioGRID) [PMID 31046837]; MAPT (IntAct) [PMID 35063084]; MCC (IntAct) [PMID 17353931]; MED20 (IntAct/BioGRID) [PMID 25281560]; MEMO1 (BioGRID) [PMID 26344197]; MSN (BioGRID) [PMID 26344197]; NDN (BioGRID) [PMID 32529326]; NME2 (BioGRID) [PMID 26344197]; NMRAL1 (BioGRID) [PMID 31796584]; NTRK1 (BioGRID) [PMID 25921289].
AKR1B1 interacts with OAT (BioGRID) [PMID 26344197]; PAX7 (IntAct) [PMID 17353931]; PCDH7 (BioGRID) [PMID 36762613]; PCMT1 (BioGRID) [PMID 26344197]; PGAM1 (BioGRID) [PMID 26344197]; PGD (BioGRID) [PMID 31536960]; PGK1 (BioGRID) [PMID 26344197]; PGK2 (BioGRID) [PMID 26344197]; PINK1 (BioGRID) [PMID 31300519]; PMP2 (BioGRID) [PMID 26344197]; PRDX6 (BioGRID) [PMID 26344197]; PRKACA (BioGRID) [PMID 35831314]; PRMT2 (IntAct) [PMID 22093364]; RDX (BioGRID) [PMID 26344197]; SHBG (BioGRID) [PMID 15862967]; SMAD1 (BIND/IntAct/BioGRID/HPRD) [PMID 15231748]; SOD1 (BioGRID) [PMID 26344197]; SORD (BioGRID) [PMID 22939629, 26344197]; STIP1 (BioGRID) [PMID 26344197]; TFE3 (IntAct/BioGRID) [PMID 17353931]; TKT (BioGRID) [PMID 26344197]; TKTL2 (BioGRID) [PMID 26344197]; TPI1 (BioGRID) [PMID 26344197]; TRAF6 (IntAct) [PMID 17353931]; TRIM67 (BioGRID) [PMID 36215168].
AKR1B1 interacts with TXNRD2 (BioGRID) [PMID 26344197]; VCP (BioGRID) [PMID 29540532, 35562734]; VHL (IntAct) [PMID 17353931]; WDR45B (BioGRID) [PMID 33961781]; ZDHHC5 (IntAct) [PMID 31402609]; ZNF253 (IntAct) [PMID 17353931].